Organism: Homo sapiens
Source: Enrichr library Jensen COMPARTMENTS
Set type: proteins located in a subcellular compartment
Resource: http://compartments.jensenlab.org/

Genes (714):
AAMP, ABCA1, ABCA7, ABCB1, ABCC2, ABCG1, ACE, ACE2, ACHE, ACKR3, ACVR1B, ACVR2A, ACVRL1, ADA, ADAM10, ADAM15, ADAM17, ADAM2, ADAM8, ADAM9, ADAMTS13, ADAMTS15, ADAMTS7, ADCYAP1R1, ADGRA2,
ADGRA3, ADGRE1, ADGRF5, ADGRG2, ADGRV1, ADIPOQ, AIMP1, ALCAM, ALPP, AMBP, AMELX, AMOT, ANGPTL3, ANK3, ANO6, ANPEP, ANTXR1, ANTXR2, ANXA1, ANXA2, ANXA4, ANXA5, ANXA9, AOC3, APMAP,
APOA1, APOH, APP, AQP11, AQP4, AREG, ARF6, ARSB, ART1, ASIC1, ASTN1, ATP5F1B, ATP5IF1, ATP6AP2, AXL, B2M, B4GALT1, BACE1, BACE2, BCAM, BGN, BMP10, BMP2, BMPR1A, BMPR2,
BSN, BSPH1, BST2, C1QBP, C5AR1, CA4, CALR, CAPN5, CAV3, CCR1, CCR10, CCR4, CCR5, CCR6, CCR7, CCR9, CD109, CD14, CD19, CD1B, CD1D, CD2, CD200R1, CD200R1L, CD209,
CD226, CD244, CD27, CD274, CD276, CD28, CD33, CD34, CD36, CD38, CD3E, CD4, CD40, CD40LG, CD44, CD46, CD5, CD53, CD55, CD58, CD59, CD63, CD69, CD74, CD79A,
CD79B, CD80, CD83, CD86, CD8A, CD8B, CD9, CD93, CDH13, CDH17, CDH5, CEACAM1, CEACAM5, CEL, CEP41, CEP55, CFTR, CHRNA1, CHRNA4, CHRNB2, CLCN3, CLDND1, CLEC17A, CLEC2D, CLEC5A,
CLEC9A, CLIC4, CLMP, CLPTM1, CLSTN1, CLSTN2, CLSTN3, CLU, CNTN2, CNTNAP2, CORIN, CPM, CR1, CRIPTO, CRYAB, CSF1R, CSPG4, CSPG5, CST8, CTLA4, CTSG, CTSV, CUBN, CX3CL1, CXADR,
CXCL10, CXCL12, CXCL9, CXCR2, CXCR3, CXCR4, CXCR5, CYP2W1, DCBLD2, DCSTAMP, DCTN3, DEFB104A, DEFB104B, DEFB105A, DEFB105B, DEFB106A, DEFB106B, DEFB108B, DEFB110, DEFB112, DEFB115, DEFB116, DEFB118, DEFB119, DEFB121,
DEFB123, DEFB124, DEFB125, DEFB126, DEFB127, DEFB128, DEFB129, DEFB131A, DEFB132, DEFB133, DEFB134, DEFB135, DIP2A, DMD, DNAI2, DPP4, DSCAML1, DSG2, ECE1, ECT2, EFNA5, EGFR, ELANE, ELSPBP1, EMP2,
ENG, ENOX2, ENPEP, ENPP1, ENTPD6, EPCAM, EPHA2, EPHA4, EPHA5, EPO, EPPIN, EPPIN-WFDC6, ERP29, ERP44, F10, F2R, F3, FAM234A, FAM89B, FAP, FAS, FASLG, FCER1A, FCER1G, FCER2,
FCGR3A, FCN1, FCRL6, FERMT2, FGA, FGB, FGF10, FGF22, FGF8, FGFBP1, FGFR2, FGFR3, FGG, FLT3LG, FOLH1, FOLR1, FOLR2, FSD1, FURIN, FUT4, FZD1, FZD10, FZD3, FZD4, FZD5,
FZD6, FZD9, GFRA3, GGT1, GGT2P, GGT5, GGT6, GGT7, GGTLC1, GGTLC2, GGTLC3, GHR, GHRHR, GHSR, GJD3, GLRA1, GOT2, GP1BA, GP6, GPA33, GPC4, GPIHBP1, GPRC5B, GPRC6A, GREM1,
GRIA1, GRIN1, GRIN2A, GRIN2B, GSR, HAVCR2, HBEGF, HCST, HEG1, HFE, HHIP, HILPDA, HJV, HLA-A, HLA-B, HLA-C, HLA-DMA, HLA-DPA1, HLA-DPB1, HLA-DRA, HLA-DRB1, HLA-E, HLA-F, HM13, HMCN1,
HMCN2, HMGB1, HMMR, HNRNPU, HPN, HSP90AA1, HSP90AB1, HSPA2, HSPA5, HSPD1, HTR3B, HYAL2, HYAL4, ICAM1, ICOS, IDE, IFNG, IGF2R, IGLL1, IGLL5, IGSF3, IGSF5, IL12RB1, IL12RB2, IL13,
IL15, IL17A, IL17RB, IL17RC, IL1R1, IL1RAPL1, IL2RA, IL2RB, IL2RG, IL31RA, IL33R, IL4, IL6, IL6R, IL6ST, IL7R, INTU, IQGAP2, ISLR2, ITGA1, ITGA2, ITGA2B, ITGA3, ITGA4, ITGA5,
ITGA6, ITGA7, ITGA8, ITGAD, ITGAE, ITGAL, ITGAM, ITGAV, ITGAX, ITGB1, ITGB2, ITGB3, ITGB4, ITGB5, ITGB6, ITGB7, ITGB8, KCNA1, KCNC1, KCNE1, KCNE2, KCNH1, KCNH2, KCNH5, KCNJ3,
KCNJ5, KCNK2, KCNN2, KCNQ3, KISS1R, KIT, KLRD1, KLRK1, KRT4, L1CAM, LAG3, LAMP1, LAYN, LBP, LDLR, LGALS1, LILRB1, LILRB2, LIMA1, LIPG, LMAN2, LPAR1, LPAR2, LPL, LRFN1,
LRFN2, LRFN3, LRFN4, LRFN5, LRP4, LRP6, LRPAP1, LRRC8A, LTF, LY6D, LY6K, LY9, MAP3K5, MAS1, MASTL, MBL2, MCAM, MELTF, MEN1, MET, MFGE8, MICB, MIF, MMP16, MMP7,
MPL, MPZL1, MRC1, MS4A1, MS4A2, MSLN, MSLNL, MST1R, MUC17, MXRA8, MYH10, MYH9, MYLK, NCAM1, NDE1, NDP, NECTIN2, NF2, NFAM1, NGFR, NLGN1, NLGN2, NLGN3, NLGN4X, NLGN4Y,
NOD2, NOTCH1, NOTCH2, NOTCH4, NPTN, NRCAM, NRDC, NRG1, NRP1, NRXN1, NT5E, NTRK1, NTSR1, OR2A4, OTOA, P2RX7, P2RY1, P2RY12, P4HB, PACC1, PAM, PCSK6, PCSK9, PDCD1, PDGFA,
PDGFB, PDGFC, PDGFRB, PDIA3, PDIA4, PDPN, PHB1, PHB2, PITPNM1, PKD1, PKD2L1, PKHD1, PKN1, PKN2, PLA2G1B, PLA2R1, PLAT, PLAU, PLCD3, PLEKHG6, PLET1, PLG, PLK4, PLVAP, PLXNB2,
PLXNB3, PPFIA2, PPFIA4, PPP1CC, PRLR, PRNP, PROCR, PROM1, PROM2, PSEN1, PSTPIP1, PTGFRN, PTN, PTPRC, PTPRJ, PTPRK, PTPRT, PVR, RAB11A, RAB11FIP3, RAB11FIP4, RAB21, RACGAP1, RALA, RAMP1,
RAMP2, RAMP3, RARA, RC3H2, RDX, RER1, RHOA, RHOB, RHOC, ROBO1, ROBO2, ROS1, RPS6KB1, RSPO2, RTN4R, RTN4RL1, RTN4RL2, RTP1, RTP2, RTP5, S1PR1, SCARA5, SCARB1, SCN5A, SCNN1B,
SCNN1G, SCUBE1, SCUBE3, SDC1, SDC2, SDC3, SDC4, SELL, SELP, SEMA7A, SEPTIN12, SEPTIN2, SEPTIN6, SEPTIN7, SERPINA5, SERPINE2, SERPINF2, SFRP1, SFRP4, SHH, SHPK, SLAMF1, SLC11A2, SLC1A2, SLC1A3,
SLC1A4, SLC22A11, SLC26A9, SLC2A4, SLC34A1, SLC39A6, SLC3A2, SLC46A1, SLC46A2, SLC6A1, SLC6A2, SLC6A3, SLC7A11, SLC9A1, SLC9A3, SLIT2, SLITRK6, SORT1, SPA17, SPAM1, SPARC, SPIRE2, SPN, SPTB, SRPX,
SRPX2, SSH1, STAB2, STAMBP, STRC, STX4, SULF1, SULF2, SVIL, TAS2R16, TEK, TF, TFPI, TFR2, TFRC, TGFA, TGFB1, TGFB3, TGFBR1, TGFBR2, TGFBR3, THBD, THBS1, THY1, TIGIT,
TIMP2, TLN1, TLR2, TLR4, TMC1, TMEM102, TMEM123, TMEM8B, TMX3, TNF, TNFRSF10A, TNFRSF10B, TNFRSF11A, TNFRSF12A, TNFRSF13B, TNFRSF13C, TNFRSF14, TNFRSF1A, TNFRSF4, TNFRSF9, TNFSF18, TNFSF4, TNN, TNR, TNS1,
TPBG, TPO, TREML1, TREML2, TRPC4, TRPM8, TRPV1, TRPV2, TRPV4, TSHR, TSPAN14, TSPAN15, TSPAN32, TSPAN33, TSPEAR, TYROBP, ULBP2, UMODL1, UNC5D, USP14, VAMP1, VAMP3, VAMP4, VAMP5, VAMP7,
VASN, VCAM1, VEGFA, VSIR, VTCN1, WDR73, WNT1, WNT3A, WNT4, WNT5A, WNT5B, WNT6, WNT7A, ZFYVE19

Gene set: Cell surface
